GO term: positive regulation of vesicle transport along microtubule
Species: Homo sapiens
Database: Gene Ontology annotations
Description: Any process that activates or increases the frequency, rate or extent of vesicle transport along microtubule.
Identifier: GO:1901610
Synonyms: activation of microtubule-based vesicle localization; positive regulation of microtubule-based vesicle localization; up regulation of microtubule-based vesicle localization; up regulation of vesicle transport along microtubule; up-regulation of microtubule-based vesicle localization; up-regulation of vesicle transport along microtubule
Parent terms: is a positive regulation of intracellular transport; is a regulation of vesicle transport along microtubule
Regulates: positively regulates vesicle transport along microtubule
Child terms with annotated genes: positive regulation of anterograde dense core granule transport (2); positive regulation of anterograde synaptic vesicle transport (2)
Aspect: biological process
Evidence codes: IBA biological aspect of ancestor; IEA electronic annotation; IMP mutant phenotype

Genes annotated directly (1):
- STK11 (serine/threonine kinase 11): involved in, IMP PMID:24643070; IBA; IEA

Further genes annotated to more specific terms (3):
BORCS5, MAP2, TRIM46
